Disease: Hydatidiform Mole
Species: Homo sapiens
Database: Rat Genome Database disease ontology annotations
Description: Trophoblastic hyperplasia associated with normal gestation, or molar pregnancy. It is characterized by the swelling of the CHORIONIC VILLI and elevated human CHORIONIC GONADOTROPIN. Hydatidiform moles or molar pregnancy may be categorized as complete or partial based on their gross morphology, histopathology, and karyotype.
Identifier: DOID:9005147
Synonyms: CHM; Complete Hydatidiform Mole; complete hydatidiform moles; Hydatid Mole; HYDM; Molar Pregnancy
Parent terms: is a gestational trophoblastic neoplasm
Child terms with annotated genes: Hydatidiform Mole, Recurrent, 1 (1); Hydatidiform Mole, Recurrent, 3 (1); Hydatidiform Mole, Recurrent, 2 (1); Hydatidiform Mole, Recurrent, 4 (1); Hydatidiform Mole, Invasive (1)
Evidence codes: EXP inferred from experiment; IAGP association of genotype and phenotype; IDA direct assay; IEP expression pattern

Genes annotated directly (8):
- CGA (glycoprotein hormones, alpha polypeptide): IEP PMID:2473429
- EFTUD2 (elongation factor Tu GTP binding domain containing 2): IEP PMID:32447180
- KHDC3L (KH domain containing 3 like, subcortical maternal complex member): EXP from CTD; IAGP from ClinVar PMID:25741868
- MLH1 (mutL homolog 1): IDA PMID:15338238
- MMP2 (matrix metallopeptidase 2): IEP PMID:16884384
- MSH2 (mutS homolog 2): IDA PMID:15338238
- NLRP7 (NLR family pyrin domain containing 7): EXP from CTD; IAGP from ClinVar; IAGP from ClinVar PMID:19066229; 2 more
- PDGFRB (platelet derived growth factor receptor beta): IEP PMID:8504434

Further genes annotated to more specific terms (2):
MEI1, TOP6BL
